Disease: common bile duct disease
Species: Caenorhabditis elegans
Database: Alliance of Genome Resources disease annotations
Description: A bile duct disease that is located in the common bile duct.
Identifier: DOID:4137
Synonyms: common bile duct diseases; common bile duct disorder
Parent terms: is a bile duct disease
Child terms with annotated genes: common bile duct neoplasm (3)
Evidence codes: IEA electronic annotation

Associated genes (2):
- K02F3.2 (putative calcium-binding mitochondrial carrier K02F3.2): implicated via orthology, IEA based on AGC1 (Sce)
- slc-25A18.1 (Mitochondrial glutamate carrier 1): implicated via orthology, IEA based on AGC1 (Sce)

Further genes annotated to more specific terms (3):
B0228.7 cnp-2 Y46B2A.3
